Organism: Homo sapiens
Source: ChEA3 tissue library, lung
Content: genes co-expressed with the factor in samples of this tissue

Co-expressed genes (300):
PF4, P2RY12, MED12L, HEMGN, AKAP19, DAPP1, RGS18, PRKAR2B, MAX, TAL1, GP1BA, AC007906.1, PVALB, RP3-370M22.8, TNNC2, CMTM5, CXCR2P1, BEND2, GNAZ, HBQ1, ANKRD55, TM6SF1, CCDC175, RP11-578F21.9, MFAP3L,
GUCY1B1, AGBL5, SNAP23, MARCHF2, TSPAN33, PXT1, RSPH14, MPIG6B, SLFN14, NFE2, PPBPP2, MMD, MLH3, TRIM58, MIR1199, MORC1, PIP4P2, GASK1A, RGS10, DDX11L1, RP11-1180F24.1, DYTN, GFI1B, SELP, NAT8B,
RUFY1, ACRBP, OST4, MPP1, RGS6, ALOX12, ENKUR, XK, GNG11, CA2, DNM3, P2RX1, TMEM140, GGTA1P, TUBB1, BANK1, CAVIN2, ARL15, CPNE5, LIMS1, KIF2A, EFHC2, SH3BGRL2, HTR2A, SNN,
HACD4, GRAP2, CLEC1B, ITGA2B, ZMYND12, GLYATL1P1, ZNF271P, SNCA, CABP5, CFAP161, GMPR, MAP3K7CL, PLEKHA8P1, AP000705.8, TMEM91, LYPLAL1, RRM2P3, DDX11L16, PTP4A2P2, CAMTA1, AVPR1A, GPR55, GLYATL1P2, MINDY1, FRMD3,
NT5M, FAXDC2, EMC3, GP5, METTL21EP, TMEM40, AL356053.1, THEM5, KIF28P, SH3BGRL, SVIP, RP11-142C4.5, TLK1, CHRNA2, MTFR1L, ANKDD1B, ARHGAP6, DDX11L2, PF4V1, PARVB, SMIM5, ELOVL7, GP6, CNST, GATA1,
LIPC, ITGB3, STMP1, NT5C3A, EGF, STON2, PCP2, SCGB1C2, SLC8A3, PIP4K2A, ZNF185, SLC18A2, AQP10, WHAMMP2, RNF11, DDX11L9, RAB4A, MPL, SLC24A3, RSU1, RAB37, LY6G6F, PLA2G12A, CRYL1, GNG8,
PTPN18, ATL1, TREML1, LY6G6E, SCGB1C1, LAMTOR1, SMIM3, LGALS12, ARHGAP18, CTC-435M10.3, TUBA8, TRIM40, PPBP, LAMP5, DMTN, PRUNE1, FERMT3, GSTA6P, RAB11A, RP11-550F7.1, TRAPPC1, MTURN, GLYATL2, PSTPIP2, TBXA2R,
PTGS1, PGRMC1, EHD3, ZCCHC17, LOXHD1, CRBN, LSMEM1, PTCRA, CETP, PGBD4P1, TRAPPC2, CCT6A3P, LEPROT, DCLRE1A, SSX2IP, GABARAPL2, VAMP7, INKA1, TMEM185A, CYB5R1, TXNL4B, PCYT1B, CDH20, SPX, MFSD1,
RIOK3, TPT1P4, FKBP1B, RBPMS2, GCSAML, PADI4, LGALSL, DUSP22, TLR5, MTHFD2L, TRBV7-5, WBP2, VN1R110P, RP11-632K20.7, NCOA4, GLYATL1, SCLT1, MTRNR2L7, DDX11L10, LY6G5C, GNB5, ACSBG1, GRB14, GP9, DEDD,
XPNPEP1, TSPAN2, TMEM50A, MFSD2B, SEC14L5, EFCAB13, RP11-798K23.5, RP11-142C4.4, MTPN, ILK, ST3GAL3, NDUFA5, GET1, TTC33, CD226, BIN2, BTK, LDLRAP1, TMCC2, NCBP2L, SEPTIN5, NRGN, GPSM3, XXBAC-BPG32J3.20, DIMT1,
PDCD10, RBX1, PCGF5, ASS1P1, H2AC6, JSRP1, ACCSL, PDZK1IP1, PRIMPOL, NIFKP3, LPAR5, CCT6A2P, ESAM, SKAP2, TSPAN18, GIPC3, CMTM2, PAIP2, OR2B6, PDE6H, SPDYC, YPEL5, PLAAT1, TCTA, UGT2B28,
SCFD2, TRAPPC3L, ANK1, TRPC2, FO538757.2, CIDECP1, LSM1, OR2W3, MCTP1, ASB8, PCNP, RNF212B, MTRF1L, RP11-632K20.2, ETFRF1, SEPTIN4, NMNAT3, DYNLRB1, FAM81B, RP1-34B20.4, ADIPOR1, RAB31, ITGB3BP, MYOM1, CEP162

Transcription factor: ZNF438 (zinc finger protein 438)
